Organism: Homo sapiens
Source: ChEA3 tissue library, all tissues
Content: genes co-expressed with the factor in samples of this tissue

Co-expressed genes (300):
SLC60A2P1, HNRNPA1P40, RNF122, GJD2, PCDHB1, RP11-93O17.2, RPS15AP38, RP11-24B13.2, ZNF688, SHOX, SPATA17, RP5-928E24.4, FEZF2, LYPD4, HTATSF1P1, CPEB1, RP11-154D6.2, RPLP0P2, RP13-93L13.2, LIPH, RP11-628J14.1, RP11-179A10.2, CTD-2521M24.4, HMGN1P14, EMX2,
BTBD7P1, LHX2, NTNG1, FGF8, RPL17P25, RPL3P4, SPATA4, FAM124A, AC007365.4, MARCKSL1P2, ARID3A, EEF1A1P31, NOG, RP11-354K4.1, LA16C-17H1.3, PLD5, RP11-20O24.4, GBP1P1, RAX, RP11-38O23.4, AC006509.7, PDZD7, RPL13, RRN3P3, ARHGEF26,
PLAG1, DLK1, HNRNPA1P54, PPARA, MIX23, H3P6, RP5-994D16.11, RP11-484L7.1, RPS16P9, MTHFD2P1, SAG, SLITRK4, CMB9-22P13.1, CNR2, RP11-358L22.2, PGM5P2, AC009487.6, ZNF414, DPP6, LPIN3, AC069154.4, RP11-617J18.1, CTD-2218G20.1, ZNF26, RSKR,
RPS15AP11, RP11-507E23.1, RPSAP48, OSBPL6, RP11-383G10.3, RP11-113I24.1, RP11-473P24.2, RPL12P38, RPL36AP43, RPS3AP46, CENPV, RHD, RIC3, KAT7, RP11-36C20.1, LRRC37A, LHX5, AFMID, RP11-325O24.5, MOGAT3, KLLN, MARVELD2, NEUROD2, NPM1P40, CNNM2,
LRTM1, RP11-324H7.1, SCLY, APOBEC3D, SUZ12P1, GMFB, CACNA1A, MYO3B, CHST5, GPLD1, CELF5, RPS29, RP4-569D19.5, MYO15A, NIFKP4, RP11-290O12.1, SCUBE1, LYRM4, ZNF333, SLC25A48, GPR35, PRRG3, AC016739.2, RP11-61F5.1, BPNT1,
CTD-2270N23.1, ZC3H8, BMPR1B, NUBPL, Z97634.3, CNIH2, RPL34P1, RP11-229P13.2, DNAJB5P1, ZBTB8B, HMGB1P5, BNIP3P1, RP11-627K11.1, RPS15AP40, REEP2, RPL24P2, SNRPFP1, DALRD3, COPS9, SPINK9, RP11-283C24.2, ZNF557, RPL13P2, CWC15, RPL37A,
RAB12, CEP41, ZNF397, RPL34P26, ALG14, RP11-328L11.1, PARD3, CTB-63M22.1, ZNHIT1, ZBTB8A, GRK4, RP11-941H19.1, RP11-111M22.2, RP3-393E18.1, AB019441.29, RPL13AP20, PPIL6, DDAH2, CTD-2062F14.2, RP11-624L12.1, PPM1N, NABP1, CTD-2086L14.1, AC004386.4, FEZF1,
LMOD3, YIPF4, PCNX2, RPL36AP39, RPS6KA6, HSP90AB7P, PLEKHA3, MMAB, NEK8, RPL6P25, RPL38, RPS18P12, CTA-276O3.4, SLITRK5, KCTD19, CEP43, ZNF578, RP11-796G6.1, LRRC69, RP11-275I14.2, RPL13AP3, SRGAP1, CPT1C, RPS3AP47, NICOL1,
SLC2A4, RPS19, AL354828.2, PGBD4, MIXL1, RPGRIP1, KCNJ3, CCNB3P1, RPS23P2, COA8, NAALADL2, ELFN1, CHCHD6, AC012671.2, RPL15P2, COMMD4, CTD-2287O16.1, RP4-575N6.2, GTF2H5, RP11-107F6.4, TSLIG1, EEF1GP5, CICP27, STPG1, RHOXF2B,
LYLDT1, RPL31P11, CTD-2161E19.1, RPL13AP2, RP11-420H19.3, RPSAP4, TRIM72, CDKL1, CACNA1D, RPL13AP7, RP3-499B10.3, CTB-50L17.2, NDUFV3, RP11-44M6.3, DNMT3A, RPL36AP51, RPSAP69, RPS7P4, KCNMB1, METTL2A, RPL6P21, SPP2, CTB-159G17.3, ZNF618, RP11-179H18.5,
RPL5P34, RPL27AP8, RPS24P17, CA5A, SENP7, TPH1, RPL38P1, GPM6A, ANKS1B, AC017080.1, RP13-650G11.1, CRB1, RP11-170M17.2, COX7C, CTC-505O3.1, RP1-34L19.1, RPL5P9, GDPGP1, ARMCX7P, MAP6, CTD-2299E8.1, APOOL, AC073065.3, KIAA1210, SOX1,
TMSB15A, RNFT2, RPL12P10, RPL7AP33, USP27X, MLLT3, KCNJ2, FGF18, NEUROD1, GTF2IP13, RP5-878I13.1, FOXD2, CIMIP2A, RPL17P37, RPS12P26, RP11-122G18.7, TUBAP2, RBM22P2, MACC1, FOXP1, RPSAP47, TRIM73, RP11-618K16.4, RPS3AP44, AC091493.1

Transcription factor: SIX3 (SIX homeobox 3)
